Organism: Mus musculus
Source: miEAA, miRWalk GO mature

microRNAs (19):
mmu-miR-124-3p mmu-miR-125b-5p mmu-miR-133a-3p mmu-miR-15a-5p mmu-miR-16-5p mmu-miR-181a-1-3p mmu-miR-181a-5p mmu-miR-195a-5p mmu-miR-1a-3p mmu-miR-210-3p mmu-miR-29b-3p mmu-miR-301b-3p mmu-miR-30e-5p mmu-miR-340-5p mmu-miR-34a-5p mmu-miR-34c-5p mmu-miR-449a-5p mmu-miR-497a-5p mmu-miR-503-5p

microRNA set: GO0043497 regulation of protein heterodimerization activity
